Organism: Homo sapiens
Source: Enrichr library Pfam Domains 2019
Set type: genes whose proteins contain a domain or belong to a family
Resource: https://pfam.xfam.org/

Genes (9):
- CDK5RAP1 (CDK5RAP1 mitochondrial tRNA methylthiotransferase)
- CDKAL1 (CDKAL1 threonylcarbamoyladenosine tRNA methylthiotransferase)
- ELP3 (elongator acetyltransferase complex subunit 3)
- LIAS (lipoic acid synthetase)
- MOCS1 (molybdenum cofactor synthesis 1)
- RSAD1 (radical S-adenosyl methionine domain containing 1)
- RSAD2 (radical S-adenosyl methionine domain containing 2)
- TYW1 (tRNA-yW synthesizing protein 1 homolog)
- TYW1B (tRNA-yW synthesizing protein 1 homolog B)

Set: Radical SAM
